Organism: Homo sapiens
Source: Enrichr library lncHUB lncRNA Co-Expression
Set type: genes whose expression correlates most with the named gene across public RNA-seq samples
Resource: https://amp.pharm.mssm.edu/lnchub/

Genes (100):
- ACYP1 (acylphosphatase 1)
- AGAP4 (ArfGAP with GTPase domain, ankyrin repeat and PH domain 4)
- AGAP6 (ArfGAP with GTPase domain, ankyrin repeat and PH domain 6)
- AKAP17A (A-kinase anchoring protein 17A)
- ANKS3 (ankyrin repeat and sterile alpha motif domain containing 3)
- ANKZF1 (ankyrin repeat and zinc finger peptidyl tRNA hydrolase 1)
- APBB3 (amyloid beta precursor protein binding family B member 3)
- C1orf159 (chromosome 1 open reading frame 159)
- CCNL2 (cyclin L2)
- CDK10 (cyclin dependent kinase 10)
- CDK11A (cyclin dependent kinase 11A)
- CDK3 (cyclin dependent kinase 3)
- CDK5RAP3 (CDK5 regulatory subunit associated protein 3)
- CENATAC (centrosomal AT-AC splicing factor)
- CENPT (centromere protein T)
- CLASRP (CLK4 associating serine/arginine rich protein)
- CLK1 (CDC like kinase 1)
- CLK3 (CDC like kinase 3)
- CNBD2 (cyclic nucleotide binding domain containing 2)
- D2HGDH (D-2-hydroxyglutarate dehydrogenase)
- DPH7 (diphthamide biosynthesis 7)
- DUS1L (dihydrouridine synthase 1 like)
- DVL1 (dishevelled segment polarity protein 1)
- DXO (decapping exoribonuclease)
- DYNLT2 (dynein light chain Tctex-type 2)
- E4F1 (E4F transcription factor 1)
- EME2 (essential meiotic structure-specific endonuclease subunit 2)
- FAAH (fatty acid amide hydrolase)
- FAM156A (family with sequence similarity 156 member A)
- FAM156B (family with sequence similarity 156 member B)
- FAM193B (family with sequence similarity 193 member B)
- FBXL8 (F-box and leucine rich repeat protein 8)
- HSF4 (heat shock transcription factor 4)
- ING5 (inhibitor of growth family member 5)
- INO80E (INO80 complex subunit E)
- INTS11 (integrator complex subunit 11)
- IP6K2 (inositol hexakisphosphate kinase 2)
- KAT2A (lysine acetyltransferase 2A)
- KHDC4 (KH domain containing 4, pre-mRNA splicing factor)
- KLHL17 (kelch like family member 17)
- LUC7L (LUC7 like)
- MAN2C1 (mannosidase alpha class 2C member 1)
- MATCAP1 (microtubule associated tyrosine carboxypeptidase 1)
- METTL3 (methyltransferase 3, N6-adenosine-methyltransferase complex catalytic subunit)
- MSH5-SAPCD1 (MSH5-SAPCD1 readthrough (NMD candidate))
- NAT9 (N-acetyltransferase 9)
- NEIL1 (nei like DNA glycosylase 1)
- NPIPA2 (nuclear pore complex interacting protein family member A2)
- NPIPA3 (nuclear pore complex interacting protein family member A3)
- NPIPA5 (nuclear pore complex interacting protein family member A5)
- NPIPA7 (nuclear pore complex interacting protein family member A7)
- NPIPA8 (nuclear pore complex interacting protein family member A8)
- NPIPA9 (nuclear pore complex interacting protein family member A9)
- NPIPB7 (nuclear pore complex interacting protein family member B7)
- PABPN1 (poly(A) binding protein nuclear 1)
- PCED1A (PC-esterase domain containing 1A)
- PEX10 (peroxisomal biogenesis factor 10)
- PIDD1 (p53-induced death domain protein 1)
- PILRB (paired immunoglobin like type 2 receptor beta)
- QTRT1 (queuine tRNA-ribosyltransferase catalytic subunit 1)
- RABEP2 (rabaptin, RAB GTPase binding effector protein 2)
- RER1 (retention in endoplasmic reticulum sorting receptor 1)
- RHOT2 (ras homolog family member T2)
- RSRP1 (arginine and serine rich protein 1)
- SGSM3 (small G protein signaling modulator 3)
- SH2B1 (SH2B adaptor protein 1)
- SNRNP70 (small nuclear ribonucleoprotein U1 subunit 70)
- SPSB3 (splA/ryanodine receptor domain and SOCS box containing 3)
- TAF1C (TATA-box binding protein associated factor, RNA polymerase I subunit C)
- TAFAZZIN (tafazzin, phospholipid-lysophospholipid transacylase)
- TBC1D3 (TBC1 domain family member 3)
- TBC1D3C (TBC1 domain family member 3C)
- TBC1D3D (TBC1 domain family member 3D)
- TBC1D3E (TBC1 domain family member 3E)
- TBC1D3F (TBC1 domain family member 3F)
- TBC1D3G (TBC1 domain family member 3G)
- TBC1D3H (TBC1 domain family member 3H)
- TBC1D3I (TBC1 domain family member 3I)
- TBC1D3K (TBC1 domain family member 3K)
- TELO2 (telomere maintenance 2)
- TEPSIN (TEPSIN adaptor related protein complex 4 accessory protein)
- TIGD1 (tigger transposable element derived 1)
- TMEM259 (transmembrane protein 259)
- TRIM52 (tripartite motif containing 52)
- TRMT2A (tRNA methyltransferase 2A)
- TRMU (tRNA mitochondrial 2-thiouridylase)
- TTC32 (tetratricopeptide repeat domain 32)
- TUBGCP6 (tubulin gamma complex component 6)
- WDR27 (WD repeat domain 27)
- WDR90 (WD repeat domain 90)
- WRAP73 (WD repeat containing, antisense to TP73)
- YJU2B (YJU2 splicing factor homolog B)
- ZBTB17 (zinc finger and BTB domain containing 17)
- ZBTB48 (zinc finger and BTB domain containing 48)
- ZNF276 (zinc finger protein 276)
- ZNF513 (zinc finger protein 513)
- ZNF577 (zinc finger protein 577)
- ZNF692 (zinc finger protein 692)
- ZNF783 (zinc finger protein 783)
- ZNF789 (zinc finger protein 789)

Set: LINC00115
